Organism: Homo sapiens
Source: miEAA, Cellular miRNAome Highly expressed mature

microRNAs (5):
- hsa-let-7b-5p
- hsa-let-7f-5p
- hsa-miR-320a-3p
- hsa-let-7e-5p
- hsa-let-7a-5p

microRNA set: Highly expressed in Cumulus oophorus
